Organism: Homo sapiens
Source: Alliance of Genome Resources disease annotations
Evidence codes: IAGP association of genotype and phenotype

Associated genes (1):
- NTRK2 (neurotrophic receptor tyrosine kinase 2): implicated, IAGP

Disease: developmental and epileptic encephalopathy 58
A developmental and epileptic encephalopathy characterized by onset in the first days or months of life of infantile spasms and refractory seizures, global developmental delay, and impaired intellectual development that has material basis in heterozygous mutation in the NTRK2 gene on chromosome 9q21.
Identifier: DOID:0080285
Synonyms: DEE58; early infantile epileptic encephalopathy 58; EIEE58
Parent terms: is a early infantile epileptic encephalopathy; is a autosomal dominant disease; is a developmental and epileptic encephalopathy
